Cell type: Multilymphoid progenitor cell, Umbilical cord blood (part 2 of 2)
Species: Homo sapiens
Database: CellMarker 2.0
Papers: Single-cell analysis reveals the continuum of human lympho-myeloid progenitor cells. Nature immunology 2017 (PMID 29167569)
Tissue: Umbilical cord blood
Condition: normal

Marker genes, continued:
- ARHGAP45: reported as HMHA1; single-cell sequencing (PMID 29167569)
- GON4L: single-cell sequencing (PMID 29167569)
- RRAGC: single-cell sequencing (PMID 29167569)
- PRKACA: single-cell sequencing (PMID 29167569)
- ZNF230: single-cell sequencing (PMID 29167569)
- ZSWIM8: single-cell sequencing (PMID 29167569)
- PALLD: single-cell sequencing (PMID 29167569)
- DLGAP4-AS1: single-cell sequencing (PMID 29167569)
- HVCN1 (hydrogen voltage gated channel 1): single-cell sequencing (PMID 29167569)
- TP53I11: single-cell sequencing (PMID 29167569)
- DDX23: single-cell sequencing (PMID 29167569)
- ALOX12P2: single-cell sequencing (PMID 29167569)
- PITHD1: single-cell sequencing (PMID 29167569)
- FCAR: single-cell sequencing (PMID 29167569)
- CCDC144CP: single-cell sequencing (PMID 29167569)
- CSF2RA: single-cell sequencing (PMID 29167569)
- RAPGEF1: single-cell sequencing (PMID 29167569)
- HOXA5: single-cell sequencing (PMID 29167569)
- TNFAIP3: single-cell sequencing (PMID 29167569)
- SLCO5A1: single-cell sequencing (PMID 29167569)
- ZNF626: single-cell sequencing (PMID 29167569)
- FBRSL1 (fibrosin like 1): single-cell sequencing (PMID 29167569)
- ZBTB4: single-cell sequencing (PMID 29167569)
- SPACA6: reported as SPACA6P; single-cell sequencing (PMID 29167569)
- GOLGA2: single-cell sequencing (PMID 29167569)
- EGLN2 (egl-9 family hypoxia inducible factor 2): single-cell sequencing (PMID 29167569)
- PLA2G6: single-cell sequencing (PMID 29167569)
- COTL1 (coactosin like F-actin binding protein 1): single-cell sequencing (PMID 29167569)
- ARNT2 (aryl hydrocarbon receptor nuclear translocator 2): single-cell sequencing (PMID 29167569)
- AKAP17A: single-cell sequencing (PMID 29167569)
- DUSP2: single-cell sequencing (PMID 29167569)
- AARS2: single-cell sequencing (PMID 29167569)
- CCDC85C: single-cell sequencing (PMID 29167569)
- RPAIN (RPA interacting protein): single-cell sequencing (PMID 29167569)
- PBXIP1 (PBX homeobox interacting protein 1): single-cell sequencing (PMID 29167569)
- DNAL1: single-cell sequencing (PMID 29167569)
- SIPA1: single-cell sequencing (PMID 29167569)
- CXXC5 (CXXC finger protein 5): single-cell sequencing (PMID 29167569)
- CROCC: single-cell sequencing (PMID 29167569)
- DIP2B: single-cell sequencing (PMID 29167569)
- ZNF444: single-cell sequencing (PMID 29167569)
- UTP14C: single-cell sequencing (PMID 29167569)
- GCNA: reported as ACRC; single-cell sequencing (PMID 29167569)
- SNX33: single-cell sequencing (PMID 29167569)
- TRIM71: single-cell sequencing (PMID 29167569)
- DYNLL2: single-cell sequencing (PMID 29167569)
- NRDE2: single-cell sequencing (PMID 29167569)
- AMHR2: single-cell sequencing (PMID 29167569)
- LMLN: single-cell sequencing (PMID 29167569)
- MAF: single-cell sequencing (PMID 29167569)
- SMARCA4: single-cell sequencing (PMID 29167569)
- SLC60A1: reported as MFSD4; single-cell sequencing (PMID 29167569)
- NYNRIN: single-cell sequencing (PMID 29167569)
- SETD1B: single-cell sequencing (PMID 29167569)
- SNHG9: single-cell sequencing (PMID 29167569)
- FAM106A: single-cell sequencing (PMID 29167569)
- SENCR: single-cell sequencing (PMID 29167569)
- GNA12: single-cell sequencing (PMID 29167569)
- RASSF5: single-cell sequencing (PMID 29167569)
- DNM1: single-cell sequencing (PMID 29167569)
- CLN3: single-cell sequencing (PMID 29167569)
- SSH2: single-cell sequencing (PMID 29167569)
- ABCA9: single-cell sequencing (PMID 29167569)
- TENM1: single-cell sequencing (PMID 29167569)
- LRRC69: single-cell sequencing (PMID 29167569)
- FBXO38: single-cell sequencing (PMID 29167569)
- SLC43A2: single-cell sequencing (PMID 29167569)
- LIMS2: single-cell sequencing (PMID 29167569)
- DNASE1: single-cell sequencing (PMID 29167569)
- MPHOSPH8: single-cell sequencing (PMID 29167569)
- NUAK2: single-cell sequencing (PMID 29167569)
- spt8: reported as SEP9; single-cell sequencing (PMID 29167569)
- AVIL: single-cell sequencing (PMID 29167569)
- RSPH4A: single-cell sequencing (PMID 29167569)
- LSM14B: single-cell sequencing (PMID 29167569)
- RPS27: single-cell sequencing (PMID 29167569)
- CD6: single-cell sequencing (PMID 29167569)
- MAN1A2: single-cell sequencing (PMID 29167569)
- PRKD2: single-cell sequencing (PMID 29167569)
- KDM2A: single-cell sequencing (PMID 29167569)
- RFC1: single-cell sequencing (PMID 29167569)
- ATP13A4: single-cell sequencing (PMID 29167569)
- CABLES2: single-cell sequencing (PMID 29167569)
- DARS1-AS1: reported as DARS-AS1; single-cell sequencing (PMID 29167569)
- CCDC162P: single-cell sequencing (PMID 29167569)
- HIC1: single-cell sequencing (PMID 29167569)
- SASH3: single-cell sequencing (PMID 29167569)
- PLEKHO1: single-cell sequencing (PMID 29167569)
- IFI44L: single-cell sequencing (PMID 29167569)
- ZMAT3: single-cell sequencing (PMID 29167569)
- ANKRD11: single-cell sequencing (PMID 29167569)
- LRCH1: single-cell sequencing (PMID 29167569)
- IFNGR2: single-cell sequencing (PMID 29167569)
- ARHGEF2: single-cell sequencing (PMID 29167569)
- EPHA1-AS1: single-cell sequencing (PMID 29167569)
- C5AR1: single-cell sequencing (PMID 29167569)
- CCDC92: single-cell sequencing (PMID 29167569)
- CCDC88B: single-cell sequencing (PMID 29167569)
- ARHGAP4: single-cell sequencing (PMID 29167569)
- ZNF526: single-cell sequencing (PMID 29167569)
- OCIAD2: single-cell sequencing (PMID 29167569)
- ZBTB7A: single-cell sequencing (PMID 29167569)
- PTGER4: single-cell sequencing (PMID 29167569)
- ELK1: single-cell sequencing (PMID 29167569)
- CMC2: single-cell sequencing (PMID 29167569)
- KATNIP: reported as KIAA0556; single-cell sequencing (PMID 29167569)
- PALB2: single-cell sequencing (PMID 29167569)
- PPBP: single-cell sequencing (PMID 29167569)
- TTC13: single-cell sequencing (PMID 29167569)
- GCA: single-cell sequencing (PMID 29167569)
- H4C3: reported as HIST1H4C; single-cell sequencing (PMID 29167569)
- PRKRIP1: single-cell sequencing (PMID 29167569)
- AIF1: single-cell sequencing (PMID 29167569)
- CADM2: single-cell sequencing (PMID 29167569)
- ST3GAL1: single-cell sequencing (PMID 29167569)
- ANKRD13D: single-cell sequencing (PMID 29167569)
- STK10: single-cell sequencing (PMID 29167569)
- MALAT1: single-cell sequencing (PMID 29167569)
- PPP1R13L: single-cell sequencing (PMID 29167569)
- DDAH2: single-cell sequencing (PMID 29167569)
- EXT1: single-cell sequencing (PMID 29167569)
- OCEL1: single-cell sequencing (PMID 29167569)
- AUTS2: single-cell sequencing (PMID 29167569)
- IGF1R: single-cell sequencing (PMID 29167569)
- OSTN (osteocrin): single-cell sequencing (PMID 29167569)
- HMGCS1: single-cell sequencing (PMID 29167569)
- DGKQ: single-cell sequencing (PMID 29167569)
- PLPP2: reported as PPAP2C; single-cell sequencing (PMID 29167569)
- RWDD1: single-cell sequencing (PMID 29167569)
- PCDH9: single-cell sequencing (PMID 29167569)
- SAT2: single-cell sequencing (PMID 29167569)
- MDGA2: single-cell sequencing (PMID 29167569)
- CIRBP: single-cell sequencing (PMID 29167569)
- LRG1 (leucine rich alpha-2-glycoprotein 1): single-cell sequencing (PMID 29167569)
- TNFRSF1B (TNF receptor superfamily member 1B): single-cell sequencing (PMID 29167569)
- ITGB2: single-cell sequencing (PMID 29167569)
- FCRL1: single-cell sequencing (PMID 29167569)
- KLF7: single-cell sequencing (PMID 29167569)
- MIDN: single-cell sequencing (PMID 29167569)
- TMC8: single-cell sequencing (PMID 29167569)
- MRPS24: single-cell sequencing (PMID 29167569)
- IL23A: single-cell sequencing (PMID 29167569)
- DNHD1: single-cell sequencing (PMID 29167569)
- GARRE1: reported as KIAA0355; single-cell sequencing (PMID 29167569)
- MLLT6: single-cell sequencing (PMID 29167569)
- EIF3EP1: single-cell sequencing (PMID 29167569)
- WFS1: single-cell sequencing (PMID 29167569)
- LINC00869: single-cell sequencing (PMID 29167569)
- ARPP21: single-cell sequencing (PMID 29167569)
- MOB3A (MOB kinase activator 3A): single-cell sequencing (PMID 29167569)
- CACNA1C (calcium voltage-gated channel subunit alpha1 C): single-cell sequencing (PMID 29167569)
- YTHDF3-DT: reported as YTHDF3-AS1; single-cell sequencing (PMID 29167569)
- FLYWCH1 (FLYWCH-type zinc finger 1): single-cell sequencing (PMID 29167569)
- NSUN2: single-cell sequencing (PMID 29167569)
- NATD1: single-cell sequencing (PMID 29167569)
- SMIM3 (small integral membrane protein 3): single-cell sequencing (PMID 29167569)
- MKNK1: single-cell sequencing (PMID 29167569)
- SERPINF1: single-cell sequencing (PMID 29167569)
- RNASET2: single-cell sequencing (PMID 29167569)
- MAML2: single-cell sequencing (PMID 29167569)
- WWOX: single-cell sequencing (PMID 29167569)
- GYPB: single-cell sequencing (PMID 29167569)
- TRBV23-1: single-cell sequencing (PMID 29167569)
- DUSP4: single-cell sequencing (PMID 29167569)
- BRF1: single-cell sequencing (PMID 29167569)
- CHD3: single-cell sequencing (PMID 29167569)
- CBX7: single-cell sequencing (PMID 29167569)
- POU2F2: single-cell sequencing (PMID 29167569)
- PLEKHA2: single-cell sequencing (PMID 29167569)
- NOTCH1: single-cell sequencing (PMID 29167569)
- ULK1: single-cell sequencing (PMID 29167569)
- PRMT2IP: single-cell sequencing (PMID 29167569)
- MAP3K7CL: single-cell sequencing (PMID 29167569)
- DGKA: single-cell sequencing (PMID 29167569)
- CD37 (CD37 molecule): single-cell sequencing (PMID 29167569)
- ARMH3: reported as C10orf76; single-cell sequencing (PMID 29167569)
- IL1R2: single-cell sequencing (PMID 29167569)
- ZFP36L1: single-cell sequencing (PMID 29167569)
- GSTP1: single-cell sequencing (PMID 29167569)
- MNT: single-cell sequencing (PMID 29167569)
- BDP1: single-cell sequencing (PMID 29167569)
- SPECC1: single-cell sequencing (PMID 29167569)
- INPP5K: single-cell sequencing (PMID 29167569)
- KIR3DX1: single-cell sequencing (PMID 29167569)
- FBRS: single-cell sequencing (PMID 29167569)
- PGGHG: reported as ATHL1; single-cell sequencing (PMID 29167569)
- RHOT2: single-cell sequencing (PMID 29167569)
- MED13L: single-cell sequencing (PMID 29167569)
- CELF1: single-cell sequencing (PMID 29167569)
- TTN: single-cell sequencing (PMID 29167569)
- TTC21A: single-cell sequencing (PMID 29167569)
- PRKCQ-AS1: single-cell sequencing (PMID 29167569)
- CHRM3 (cholinergic receptor muscarinic 3): single-cell sequencing (PMID 29167569)
- ULBP1: single-cell sequencing (PMID 29167569)
- XIRP2: single-cell sequencing (PMID 29167569)
- MAFB: single-cell sequencing (PMID 29167569)
- MMP9: single-cell sequencing (PMID 29167569)
- SPAG5: single-cell sequencing (PMID 29167569)
- LMF2: single-cell sequencing (PMID 29167569)
- BCL6: single-cell sequencing (PMID 29167569)
- ATF7IP2: single-cell sequencing (PMID 29167569)
- EIF1AX-AS1: single-cell sequencing (PMID 29167569)
- GVINP1: single-cell sequencing (PMID 29167569)
- ARRB2: single-cell sequencing (PMID 29167569)
- TECPR1: single-cell sequencing (PMID 29167569)
- ARID5B: single-cell sequencing (PMID 29167569)
- AKAP8 (A-kinase anchoring protein 8): single-cell sequencing (PMID 29167569)
- JARID2: single-cell sequencing (PMID 29167569)
- VAMP2: single-cell sequencing (PMID 29167569)
- NFATC2 (nuclear factor of activated T cells 2): single-cell sequencing (PMID 29167569)
- CSNK1G2 (casein kinase 1 gamma 2): single-cell sequencing (PMID 29167569)
- THBS3: single-cell sequencing (PMID 29167569)
- TTBK2: single-cell sequencing (PMID 29167569)
- CLEC4A: single-cell sequencing (PMID 29167569)
- CFAP251: reported as WDR66; single-cell sequencing (PMID 29167569)
- ICAM1: single-cell sequencing (PMID 29167569)
- ZNF12: single-cell sequencing (PMID 29167569)
- TCF7L2: single-cell sequencing (PMID 29167569)
- TLCD5: reported as TMEM136; single-cell sequencing (PMID 29167569)
- TSC22D3: single-cell sequencing (PMID 29167569)
- SACK1G: single-cell sequencing (PMID 29167569)
- LRRK1: single-cell sequencing (PMID 29167569)
- SNHG32: reported as C6orf48; single-cell sequencing (PMID 29167569)
- UBE2Z: single-cell sequencing (PMID 29167569)
- SGIP1: single-cell sequencing (PMID 29167569)
- IGF1: single-cell sequencing (PMID 29167569)
- TLE5: reported as AES; single-cell sequencing (PMID 29167569)
- EVL: single-cell sequencing (PMID 29167569)
- NOP53: reported as GLTSCR2; single-cell sequencing (PMID 29167569)
- MAP4K4: single-cell sequencing (PMID 29167569)
- LINC00304: single-cell sequencing (PMID 29167569)
- MAP3K11: single-cell sequencing (PMID 29167569)
- FPGT-TNNI3K: single-cell sequencing (PMID 29167569)
- VPS37B: single-cell sequencing (PMID 29167569)
- ARHGAP24: single-cell sequencing (PMID 29167569)
- CASZ1 (castor zinc finger 1): single-cell sequencing (PMID 29167569)
- CRY2: single-cell sequencing (PMID 29167569)
- BMF: single-cell sequencing (PMID 29167569)
- PHKA2: single-cell sequencing (PMID 29167569)
- CBX4: single-cell sequencing (PMID 29167569)
- RGS1: single-cell sequencing (PMID 29167569)
- DHX30: single-cell sequencing (PMID 29167569)
- RAB4B: single-cell sequencing (PMID 29167569)
- SLC7A6: single-cell sequencing (PMID 29167569)
- LRRC43: single-cell sequencing (PMID 29167569)
- FMNL1: single-cell sequencing (PMID 29167569)
- VHL: single-cell sequencing (PMID 29167569)
- CCL4L1: single-cell sequencing (PMID 29167569)
- STRN4: single-cell sequencing (PMID 29167569)
- WIPF2: single-cell sequencing (PMID 29167569)
- TRIR: reported as C19orf43; single-cell sequencing (PMID 29167569)
- CSMD1: single-cell sequencing (PMID 29167569)
- PAG1 (phosphoprotein membrane anchor with glycosphingolipid microdomains 1): single-cell sequencing (PMID 29167569)
- CCHCR1 (coiled-coil alpha-helical rod protein 1): single-cell sequencing (PMID 29167569)
- SLITRK5: single-cell sequencing (PMID 29167569)
- TUSC7: single-cell sequencing (PMID 29167569)
- RAB31: single-cell sequencing (PMID 29167569)
- RERE: single-cell sequencing (PMID 29167569)
- AGAP6 (ArfGAP with GTPase domain, ankyrin repeat and PH domain 6): single-cell sequencing (PMID 29167569)
- MBD6: single-cell sequencing (PMID 29167569)
- SACK1D: single-cell sequencing (PMID 29167569)
- STX3 (syntaxin 3): single-cell sequencing (PMID 29167569)
- COL24A1: single-cell sequencing (PMID 29167569)
- NEIL1: single-cell sequencing (PMID 29167569)
- TRIAP1: single-cell sequencing (PMID 29167569)
- LAIR1: single-cell sequencing (PMID 29167569)
- TBX19: single-cell sequencing (PMID 29167569)
- TMEM156 (transmembrane protein 156): single-cell sequencing (PMID 29167569)
- BCAS4: single-cell sequencing (PMID 29167569)
- AARSD1: single-cell sequencing (PMID 29167569)
- PLLP: single-cell sequencing (PMID 29167569)
- EIF2S2P3: single-cell sequencing (PMID 29167569)
- NDUFV1-DT: reported as C11orf72; single-cell sequencing (PMID 29167569)
- SCRG1: single-cell sequencing (PMID 29167569)
- PLXND1: single-cell sequencing (PMID 29167569)
- PER1: single-cell sequencing (PMID 29167569)
- IL17RA: single-cell sequencing (PMID 29167569)
- POLR2J3: single-cell sequencing (PMID 29167569)
- SLC25A5-AS1 (SLC25A5 antisense RNA 1): single-cell sequencing (PMID 29167569)
- SLC30A5: single-cell sequencing (PMID 29167569)
- TBC1D17: single-cell sequencing (PMID 29167569)
- SP110: single-cell sequencing (PMID 29167569)
- RPS6KA2 (ribosomal protein S6 kinase A2): single-cell sequencing (PMID 29167569)
- RSRC1: single-cell sequencing (PMID 29167569)
- GFOD1: single-cell sequencing (PMID 29167569)
- DHFR2: reported as DHFRL1; single-cell sequencing (PMID 29167569)
- RHPN1: single-cell sequencing (PMID 29167569)
- ARHGAP9: single-cell sequencing (PMID 29167569)
- ATM (ATM serine/threonine kinase): single-cell sequencing (PMID 29167569)
- ATP10A: single-cell sequencing (PMID 29167569)
- REXO1L1P: single-cell sequencing (PMID 29167569)
- CXCL10: single-cell sequencing (PMID 29167569)
- NRCAM: single-cell sequencing (PMID 29167569)
- TRAF4: single-cell sequencing (PMID 29167569)
- PIM2: single-cell sequencing (PMID 29167569)
